Organism: Drosophila melanogaster
Source: FlyEnrichr library GO Biological Process 2018
Set type: genes annotated to a Gene Ontology biological process

Genes (33):
cad, Cdk4, Chi, ci, cnc, cni, D, Doa, dome, Egfr, en, eve, ftz, ftz-f1, hb, HDAC1, hh, hop, hry, kis, kn, kni, Kr, lilli, Mad,
odd, pnr, SelG, slp1, smo, sob, Stat92E, upd1

Gene set: blastoderm segmentation (GO:0007350)
